microRNA set: GO0006825 copper ion transport
Species: Homo sapiens
Database: miEAA, miRWalk GO mature

microRNAs (39):
- hsa-miR-484
- hsa-miR-26a-5p
- hsa-miR-27b-3p
- hsa-let-7b-5p
- hsa-miR-320a-3p
- hsa-miR-149-5p
- hsa-miR-197-3p
- hsa-miR-423-5p
- hsa-miR-26b-5p
- hsa-miR-744-5p
- hsa-miR-9-5p
- hsa-let-7d-5p
- hsa-miR-193b-3p
- hsa-miR-99b-3p
- hsa-miR-98-5p
- hsa-miR-374b-5p
- hsa-miR-328-3p
- hsa-miR-760
- hsa-miR-122-5p
- hsa-miR-423-3p
- hsa-miR-183-5p
- hsa-miR-148b-3p
- hsa-miR-21-5p
- hsa-miR-30a-5p
- hsa-miR-616-5p
- hsa-miR-92a-3p
- hsa-miR-18a-3p
- hsa-miR-124-3p
- hsa-miR-16-5p
- hsa-miR-27a-3p
- hsa-miR-92b-3p
- hsa-miR-335-5p
- hsa-miR-877-3p
- hsa-miR-24-3p
- hsa-miR-222-3p
- hsa-miR-615-3p
- hsa-miR-218-5p
- hsa-miR-23a-3p
- hsa-miR-186-5p
